Relations of Homo sapiens COMMD5 in curated interaction databases, through Pathway Commons

COMMD5 interacts with ACSF2 (BioGRID) [PMID 33961781]; BBS2 (BioGRID) [PMID 33961781]; BLTP2 (BioGRID) [PMID 33961781]; CCDC22 (IntAct/BioGRID) [PMID 23563313, 26496610, 28514442, 33961781, 35271311, 37172566]; CCDC93 (IntAct/BioGRID) [PMID 25355947, 26496610, 33961781, 35271311, 37172566]; CDC42EP1 (BioGRID) [PMID 33961781]; CNKSR3 (BioGRID) [PMID 33961781]; COMMD1 (IntAct/BioGRID/HPRD) [PMID 15799966, 26344197, 28514442, 33961781, 35271311, 37172566]; COMMD10 (IntAct/BioGRID) [PMID 23563313, 26344197, 28514442, 32296183, 33961781, 37172566]; COMMD2 (IntAct/BioGRID) [PMID 26344197, 28514442, 33961781, 35271311, 37172566]; COMMD3 (IntAct/BioGRID) [PMID 26186194, 28514442, 33961781, 37172566]; COMMD4 (IntAct/BioGRID) [PMID 26186194, 26344197, 28514442, 33961781, 35271311, 37172566]; COMMD6 (IntAct/BioGRID) [PMID 28514442, 33961781, 37172566]; COMMD7 (IntAct/BioGRID) [PMID 33961781, 37172566]; COMMD8 (IntAct/BioGRID) [PMID 26344197, 28514442, 33961781, 37172566]; COMMD9 (IntAct/BioGRID) [PMID 23563313, 33961781, 37172566]; DDX39A (BioGRID) [PMID 32393512]; DECR1 (BioGRID) [PMID 33961781]; DENND10 (IntAct/BioGRID) [PMID 28514442, 33961781]; E2F6 (BioGRID) [PMID 33961781]; ESRP2 (BioGRID) [PMID 33961781]; FANCA (BioGRID) [PMID 33961781]; GGT7 (BioGRID) [PMID 33961781]; HNF4A (BIND) [PMID 14988562]; INSYN1 (BioGRID) [PMID 33961781].
COMMD5 interacts with INTS11 (BioGRID) [PMID 33961781]; MAN1B1 (BioGRID) [PMID 33961781]; MCCC1 (BioGRID) [PMID 33961781]; MON2 (BioGRID) [PMID 33961781]; MTO1 (BioGRID) [PMID 33961781]; NCSTN (BioGRID) [PMID 33961781]; NEU1 (BioGRID) [PMID 33961781]; NFKB1 (IntAct/BioGRID) [PMID 15799966]; ODAD1 (BioGRID) [PMID 33961781]; OR13G1 (BioGRID) [PMID 33961781]; PCBP3 (BioGRID) [PMID 33961781]; PCCB (BioGRID) [PMID 33961781]; RAB25 (BioGRID) [PMID 33961781]; RAD21 (BioGRID) [PMID 33961781]; RELA (IntAct/BioGRID) [PMID 15799966]; RELB (IntAct/BioGRID) [PMID 15799966]; RLIM (BioGRID) [PMID 33961781]; SMG8 (BioGRID) [PMID 33961781]; SPRTN (BioGRID) [PMID 33567341]; SRPK2 (BioGRID) [PMID 35271311]; STMN2 (BioGRID) [PMID 33961781]; TFDP1 (BioGRID) [PMID 33961781]; TUBA1A (BioGRID) [PMID 33961781]; TUBB8 (BioGRID) [PMID 33961781]; VPS13B (BioGRID) [PMID 33961781].
COMMD5 interacts with VPS13C (BioGRID) [PMID 33961781]; VPS26C (BioGRID) [PMID 33961781]; VPS29 (IntAct/BioGRID) [PMID 28514442, 33961781, 35271311]; VPS35L (IntAct/BioGRID) [PMID 33961781, 37172566]; VWA5B2 (BioGRID) [PMID 33961781].
COMMD5 is in a complex with CCDC22 (IntAct/CORUM) [PMID 14681455, 15799966, 25355947, 28544880, 34943955]; CCDC93 (IntAct/CORUM) [PMID 14681455, 15799966, 25355947, 28544880, 34943955]; COMMD1 (IntAct/CORUM) [PMID 14681455, 15799966, 25355947, 28544880, 34943955]; COMMD10 (IntAct/CORUM) [PMID 14681455, 15799966, 25355947, 28544880, 34943955]; COMMD2 (IntAct/CORUM) [PMID 14681455, 15799966, 25355947, 28544880, 34943955]; COMMD3 (IntAct/CORUM) [PMID 14681455, 15799966, 25355947, 28544880, 34943955]; COMMD4 (IntAct/CORUM) [PMID 14681455, 15799966, 25355947, 28544880, 34943955]; COMMD6 (IntAct/CORUM) [PMID 14681455, 15799966, 25355947, 28544880, 34943955]; COMMD7 (IntAct/CORUM) [PMID 14681455, 15799966, 25355947, 28544880, 34943955]; COMMD8 (IntAct/CORUM) [PMID 14681455, 15799966, 25355947, 28544880, 34943955]; COMMD9 (IntAct/CORUM) [PMID 14681455, 15799966, 25355947, 28544880, 34943955]; DENND10 (IntAct) [PMID 14681455, 15799966, 28544880, 34943955]; VPS26C (IntAct) [PMID 14681455, 15799966, 28544880, 34943955]; VPS29 (IntAct) [PMID 14681455, 15799966, 28544880, 34943955]; VPS35L (IntAct/CORUM) [PMID 14681455, 15799966, 25355947, 28544880, 34943955]; WASHC1 (CORUM) [PMID 25355947]; WASHC2C (CORUM) [PMID 25355947].